phospholipid biosynthetic process (GO:0008654)
Caenorhabditis elegans, WormEnrichr library GO Biological Process GeneRIF Predicted zscore

Set type: genes predicted for the term from their co-expression with genes already linked to it

Genes (200):
gex-3, B0303.11, itsn-1, mes-6, Y75B8A.13, Y55F3C.13, pde-12, epg-5, lrpr-1, cyp-34A7, hrg-11.4, ears-2, Y73B6BL.31, scav-2, F43H9.4, fipr-4, chc-1, sec-61.A, ret-1, aars-1, C47G2.4, pms-2, ugt-41, mtm-10, hgap-2,
kdin-1, rfth-1, frm-4, glb-33, fem-1, dpf-7, ekl-6, cyld-1, ncr-1, tbc-14, fshr-1, ztf-18, W08G11.3, sec-31, smg-1, ppk-3, nhr-5, lact-3, D1044.6, vps-51, C17H12.6, fzr-1, F09E5.10, cnnm-2, gpi-1,
rap-1, idpp-13, snx-13, sphk-1, trm-1, rme-1, tgs-1, B0001.3, tag-51, phkb-1, ced-5, nhx-4, Y54E2A.4, F35C11.4, tag-124, sec-16A.1, F23H11.2, viln-1, slc-5A12, W01F3.2, plc-4, pis-1, nkcc-1, frm-10, Y53F4B.18,
rrf-3, acl-12, F40B5.2, lec-11, ints-11, C39D10.7, lst-6, aak-1, B0244.6, M02D8.5, D1065.2, nhl-2, hecd-1, F44A2.3, cyp-34A8, rbm-25, Y55F3AM.9, rbc-1, F59A6.10, F55G11.6, uncp-18, mbd-2, ced-7, B0546.3, enpl-1,
C52B9.4, ani-2, let-502, ndg-4, tat-1, ptr-8, gon-2, F53C11.5, clh-5, C04B4.5, pld-1, psd-1, yap-1, exoc-7, srp-6, jmjd-4, tbc-9, farl-11, glna-1, clk-2, C39E9.8, mfsc-1, F55F8.3, kola-2, pifk-1A,
xbp-1, fbxa-188, B0511.12, aex-1, eef-2, sysm-1, cyp-32A1, F23F1.6, agef-1, sulp-4, vps-15, mfsd-8.2, vacl-14, gldi-8, acy-4, kola-5, ivns-1, atp-1, ptr-13, ztf-7, C30G12.2, nspe-6, pad-1, gldi-2, C56C10.11,
F10G7.9, hum-1, F55G11.7, C11G10.1, C53B7.3, C28H8.3, ztf-17, rbg-1, ceh-92, F53C11.1, cogc-2, K09E9.1, hpo-27, tag-77, rme-8, F11F1.1, lin-45, klf-1, sta-2, F54D5.2, ogdh-1, pezo-1, nte-1, tre-2, F28C1.3,
srh-36, C08F1.8, F09G2.1, C50D2.7, mlt-7, gck-1, aco-1, F55A11.1, odr-8, vps-54, cest-32, tat-5, hda-6, eat-6, F19C6.4, M01F1.4, dog-1, pab-1, spl-3, pitr-1, bpl-1, ints-2, cra-1, piki-1, pod-2
